19351846-SuppTable3
Homo sapiens, Harmonizome dataset GeneSigDB Published Gene Signatures

Study: PMID:19351846
Link: http://genesigdb.org/genesigdb/signaturedetail.jsp?signatureId=19351846-SuppTable3
Set type: PubMedID
Association: gene-PubMedID associations by PubMedID of publication reporting gene signature
Measurement: association by data aggregation

Genes (37):
CCNB2, ESPL1, BUB1B, CDC7, CRADD, CDC16, BUB1, BIRC5, PLK1, CDK1, CDC6, ACP3, PDSS2, CCNB1, CDC20, TNFRSF10B, SMC4, MALT1, GTSE1, STK3, AURKB, F2R, CDKN3, AURKA, ASNS,
RAB3B, MCM5, HECA, VEGFA, NCAPG, TRMU, CDC25C, CCNE2, BCAP29, DEPDC1, CCNA2, CHEK1
